Organism: Homo sapiens
Source: miEAA, KEGG mature

microRNAs (134):
hsa-miR-30c-1-3p, hsa-miR-5003-5p, hsa-miR-6808-5p, hsa-miR-6893-5p, hsa-let-7e-5p, hsa-miR-8064, hsa-miR-4789-5p, hsa-miR-196a-5p, hsa-miR-8485, hsa-miR-6890-3p, hsa-miR-4297, hsa-miR-193b-3p, hsa-miR-1305, hsa-let-7g-5p, hsa-miR-940, hsa-miR-196b-5p, hsa-miR-3689b-3p, hsa-miR-1827, hsa-miR-676-5p, hsa-miR-5690, hsa-miR-6771-5p, hsa-miR-30c-2-3p, hsa-miR-335-3p, hsa-miR-19a-5p, hsa-miR-16-5p,
hsa-miR-17-5p, hsa-miR-3929, hsa-miR-6499-3p, hsa-let-7a-5p, hsa-miR-6516-5p, hsa-let-7d-5p, hsa-miR-335-5p, hsa-miR-1271-3p, hsa-miR-4306, hsa-miR-205-5p, hsa-miR-5581-5p, hsa-miR-6071, hsa-miR-4763-5p, hsa-miR-362-3p, hsa-miR-5192, hsa-miR-6788-5p, hsa-miR-4537, hsa-miR-5588-3p, hsa-miR-1289, hsa-miR-450a-1-3p, hsa-miR-4649-3p, hsa-miR-485-5p, hsa-miR-297, hsa-miR-3913-5p, hsa-miR-7160-5p,
hsa-miR-1277-5p, hsa-let-7i-5p, hsa-miR-4722-5p, hsa-miR-5001-3p, hsa-let-7b-5p, hsa-miR-19b-2-5p, hsa-miR-1304-3p, hsa-miR-1910-3p, hsa-miR-450b-5p, hsa-miR-511-3p, hsa-miR-3622b-5p, hsa-miR-6513-5p, hsa-miR-4659b-3p, hsa-let-7f-5p, hsa-let-7c-5p, hsa-miR-191-5p, hsa-miR-665, hsa-miR-567, hsa-miR-513b-5p, hsa-miR-557, hsa-miR-6779-5p, hsa-miR-507, hsa-miR-887-5p, hsa-miR-6884-5p, hsa-miR-208a-5p,
hsa-miR-19b-1-5p, hsa-miR-17-3p, hsa-miR-619-3p, hsa-miR-6746-5p, hsa-miR-208b-5p, hsa-miR-383-3p, hsa-miR-4437, hsa-miR-1273h-5p, hsa-miR-873-5p, hsa-miR-4768-3p, hsa-miR-4746-3p, hsa-miR-25-5p, hsa-miR-574-5p, hsa-miR-4500, hsa-miR-124-3p, hsa-miR-3124-3p, hsa-miR-4772-3p, hsa-miR-548b-3p, hsa-miR-4644, hsa-miR-6780a-5p, hsa-miR-6511a-5p, hsa-miR-20a-5p, hsa-miR-98-5p, hsa-miR-4327, hsa-miR-490-3p,
hsa-miR-3182, hsa-miR-329-3p, hsa-miR-5197-5p, hsa-miR-4458, hsa-miR-6868-3p, hsa-miR-100-5p, hsa-miR-223-5p, hsa-miR-26b-5p, hsa-miR-4659a-3p, hsa-miR-4254, hsa-miR-30b-3p, hsa-miR-4719, hsa-miR-4497, hsa-miR-7977, hsa-miR-6894-3p, hsa-miR-1247-3p, hsa-miR-4662a-3p, hsa-miR-185-5p, hsa-miR-6828-3p, hsa-miR-3689c, hsa-miR-550a-3-5p, hsa-miR-18a-5p, hsa-miR-5011-5p, hsa-miR-3689a-3p, hsa-miR-3074-3p,
hsa-miR-4478, hsa-miR-3924, hsa-miR-190a-3p, hsa-miR-455-3p, hsa-miR-6867-5p, hsa-miR-155-5p, hsa-miR-550a-5p, hsa-miR-92a-3p, hsa-miR-3122

microRNA set: Sulfur metabolism
